Set: small intestinal inflammation
Species: Mus musculus (genes given as human orthologs)
Database: Harmonizome dataset MPO Gene-Phenotype Associations
Description: local accumulation of fluid, plasma proteins, and leukocytes in the small intestine (Mammalian Phenotype Ontology, MP_0003306)
Link: http://www.informatics.jax.org/searches/Phat.cgi?id=MP:0003306
Set type: phenotype
Association: gene-phenotype associations from phenotyping studies of knockout mice
Measurement: association by various assays depending on phenotype

Genes (17):
ABCC4, AGR2, CBFA2T2, EFS, EPCAM, FERMT1, IL10, IL13, IL4, INPP5D, MUC2, RC3H1, RUNX3, SMAD3, SPDEF, TGFB1, TNF
